il1r1
Homo sapiens, Harmonizome dataset GeneRIF Biological Term Annotations

interleukin 1 receptor, type I. This gene encodes a cytokine receptor that belongs to the interleukin-1 receptor family. The encoded protein is a receptor for interleukin-1 alpha, interleukin-1 beta, and interleukin-1 receptor antagonist. It is an important mediator involved in many cytokine-induced immune and inflammatory responses. This gene is located in a cluster of related cytokine receptor genes on chromosome 2q12. [provided by RefSeq, Dec 2013] (NCBI Entrez Gene Database, 3554)

Set type: biological term
Association: gene-biological term associations from literature-supported statements describing functions of genes
Measurement: association by literature curation

Genes (16):
CAV1 CD46 CYBB IL18R1 IL18RAP IL1B IL1R1 IRAK2 MMP1 PLAUR PSEN1 SFTPD SOD1 SPRY4 TRAF6 VDR
